# negative regulation of beta-catenin-TCF complex assembly (GO:1904864)

Organism: Homo sapiens
Source: miEAA, GO Annotations indirect mature

microRNAs (2):
hsa-miR-335-5p, hsa-miR-124-3p
